Organism: Homo sapiens
Source: Harmonizome dataset HMDB Metabolites of Enzymes
Set type: metabolite
Association: protein-metabolite associations by manual literature curation
Measurement: association by literature curation

Genes (34):
- PNLIP (pancreatic lipase)
- PNPLA3 (patatin like domain 3, 1-acylglycerol-3-phosphate O-acyltransferase)
- LIPC (lipase C, hepatic type)
- DGAT1 (diacylglycerol O-acyltransferase 1)
- APOC3 (apolipoprotein C3)
- PLB1 (phospholipase B1)
- PNLIPRP1 (pancreatic lipase related protein 1)
- CPT1A (carnitine palmitoyltransferase 1A)
- MOGAT3 (monoacylglycerol O-acyltransferase 3)
- CD36 (CD36 molecule (CD36 blood group))
- APOA1 (apolipoprotein A1)
- PNLIPRP2 (pancreatic lipase related protein 2 (gene/pseudogene))
- LIPA (lipase A, lysosomal acid type)
- PNPLA4 (patatin like domain 4, phospholipase and triacylglycerol lipase)
- MOGAT2 (monoacylglycerol O-acyltransferase 2)
- CPT1B (carnitine palmitoyltransferase 1B)
- APOA4 (apolipoprotein A4)
- MTTP (microsomal triglyceride transfer protein)
- P4HB (prolyl 4-hydroxylase subunit beta)
- MGLL (monoglyceride lipase)
- LPL (lipoprotein lipase)
- CEL (carboxyl ester lipase)
- CPT2 (carnitine palmitoyltransferase 2)
- APOB (apolipoprotein B)
- APOE (apolipoprotein E)
- DGAT2 (diacylglycerol O-acyltransferase 2)
- APOA5 (apolipoprotein A5)
- SLC27A1 (solute carrier family 27 member 1)
- LIPE (lipase E, hormone sensitive type)
- LIPF (lipase F, gastric type)
- LIPG (lipase G, endothelial type)
- CES1 (carboxylesterase 1)
- CETP (cholesteryl ester transfer protein)
- MOGAT1 (monoacylglycerol O-acyltransferase 1)

Gene list: TG(20:5(5Z,8Z,11Z,14Z,17Z)/22:6(4Z,7Z,10Z,13Z,16Z,19Z)/20:5(5Z,8Z,11Z,14Z,17Z))
Link: http://www.hmdb.ca/metabolites/HMDB55797
